microRNA set: ST8SIA4
Species: Homo sapiens
Database: miEAA, miRTarBase mature

microRNAs (14):
- hsa-miR-135a-5p
- hsa-miR-4659b-5p
- hsa-miR-26a-5p
- hsa-miR-26b-5p
- hsa-miR-664a-3p
- hsa-miR-4659a-5p
- hsa-miR-487a-5p
- hsa-miR-3140-3p
- hsa-miR-4776-3p
- hsa-miR-8485
- hsa-miR-335-5p
- hsa-miR-5590-5p
- hsa-miR-181c-5p
- hsa-miR-487b-5p
